Organism: Mus musculus
Source: miEAA, miRPathDB GO Molecular function mature

microRNAs (1):
- mmu-miR-1949

microRNA set: extracellular matrix structural constituent
